GO term: glucose 6-phosphate metabolic process
Species: Sus scrofa
Database: Gene Ontology annotations
Description: The chemical reactions and pathways involving glucose 6-phosphate, a monophosphorylated derivative of glucose with the phosphate group attached to C-6.
Identifier: GO:0051156
Synonyms: glucose 6-phosphate metabolism
Parent terms: is a organophosphate metabolic process; is a carbohydrate derivative metabolic process
Child terms with annotated genes: pentose-phosphate shunt (12)
Aspect: biological process
Evidence codes: IBA biological aspect of ancestor; IEA electronic annotation; ISS sequence or structural similarity

Genes annotated directly (5):
- GPI (glucose-6-phosphate isomerase): involved in, ISS; IBA; IEA
- HK1 (hexokinase 1): involved in, IBA
- HK2 (hexokinase 2): involved in, IBA; IEA; ISS
- HK3 (hexokinase 3): involved in, IBA
- HKDC1 (hexokinase domain containing 1): involved in, IBA; IEA

Further genes annotated to more specific terms (12):
RPIA PRPS2 RBKS PGLS PRPS1 A0A287B063 SHPK RPE H6PD TALDO1 G6PD PGD
